Set: BL3661 (CDCA7L)
Species: Homo sapiens
Database: Harmonizome dataset NURSA Protein Complexes
Set type: protein complex
Association: protein-protein complex associations by identification of protein in complex recovered using IP-MS
Measurement: protein complex by immuno-precipitation followed by mass spectrometry

Genes (109):
ABCF2, ACTG1, ACTG2, AHNAK, ARID3C, ARMC7, BAG3, BORCS6, CARD14, CCAR2, CDC50B, CDCA7L, CEP120, CLTC, CNTN6, CRAMP1, DARS1, DCD, DDB1, DDX12P, DDX17, DOCK9, EDEM3, EEF1A1, EEF1A2,
EIF2S1, EPRS1, FAM120A, FASN, FHL2, FHL3, FLNA, FNDC11, GCN1, GTF3C3, HNRNPM, HNRNPR, HNRNPU, HSD17B4, HSP90AA1, HSP90AB1, HSPA1B, HSPA1L, HSPA2, HSPA5, HSPA6, HSPA8, HSPB1, IGFBP3, KARS1,
KPNB1, LARS1, LMNA, LOC401021, MAD1L1, MAPK1, MARS1, MATR3, NDRG1, NMB, NPM1, OLFML3, PABPC4, PCBP1, PCIF1, PCMTD2, PDCD10, PFKP, PHB2, PLOD1, POLR3G, PRMT5, PSMD2, RARS1, RPL10A,
RPL11, RPL13, RPL17, RPLP0, RPP30, RPS2, RPS3, RPS3A, SDCCAG8, SLCO1B3, SMG6, SNRPD3, SPACA7, SYAP1, SYNCRIP, TARDBP, TOP2A, TOP2B, TPI1, TRIM21, TRIP11, TRIP13, TUBA1C, TUBA3E, TUBB,
TUBB2A, TUBB4B, TUBB6, UBA52, VIM, WDR77, ZBTB43, ZNF326, ZNF827
